Organism: Drosophila melanogaster
Source: FlyBase gene groups

Proteasome subunits (PSM) (50):
Rpn10 Rpt2 Rpt6 Prosbeta4 Prosbeta4R1 Prosbeta2R2 Rpn13R Rpt6R Rpt3R Rpt4 Rpt4R Prosalpha4T1 Prosbeta2 Rpn11 Rpn1 Rpt1 Rpn8 Prosalpha1R Prosalpha6T Prosbeta5 Prosalpha4T2 Prosbeta3 Prosalpha1 Rpn2 Rpn13
Rpn12 Prosalpha6 Prosbeta7 Uch-L5 Rpn3 Prosalpha3 Rpt5 Rpn9 Rpn12R Rpn5 Prosbeta4R2 Rpt3 Rpn7 Prosalpha3T Prosbeta2R1 Prosalpha5 Prosbeta1 Prosalpha2 Prosalpha7 Rpn6 Prosalpha4 Prosbeta6 Uch-L5R Prosbeta5R2 Prosbeta5R1

Proteasome 26s complex variants (PSM-V) (50):
- Prosalpha2 (Proteasome alpha2 subunit)
- Rpt4R (Regulatory particle triple-A ATPase 4-related)
- Rpn8 (Regulatory particle non-ATPase 8)
- Prosalpha4T2 (Proteasome alpha4 subunit, Testis-specific 2)
- Prosbeta2R2 (Proteasome beta2 subunit-related 2)
- Prosbeta3 (Proteasome beta3 subunit)
- Prosalpha1 (Proteasome alpha1 subunit)
- Prosalpha6T (Proteasome alpha6 subunit, Testis-specific)
- Rpt4 (Regulatory particle triple-A ATPase 4)
- Rpt5 (Regulatory particle triple-A ATPase 5)
- Rpn7 (Regulatory particle non-ATPase 7)
- Rpn5 (Regulatory particle non-ATPase 5)
- Prosalpha6 (Proteasome alpha6 subunit)
- Rpn10 (Regulatory particle non-ATPase 10)
- Rpn1 (Regulatory particle non-ATPase 1)
- Prosbeta6 (Proteasome beta6 subunit)
- Rpn13R (Regulatory particle non-ATPase 13-related)
- Prosalpha4T1 (Proteasome alpha4 subunit, Testis-specific 1)
- Prosbeta2R1 (Proteasome beta2 subunit-related 1)
- Prosalpha3 (Proteasome alpha3 subunit)
- Prosalpha1R (Proteasome alpha1 subunit-related)
- Rpt2 (Regulatory particle triple-A ATPase 2)
- Rpn11 (Regulatory particle non-ATPase 11)
- Rpn2 (Regulatory particle non-ATPase 2)
- Rpn3 (Regulatory particle non-ATPase 3)
- Prosbeta4 (Proteasome beta4 subunit)
- Prosalpha4 (Proteasome alpha4 subunit)
- Prosbeta7 (Proteasome beta7 subunit)
- Prosalpha3T (Proteasome alpha3 subunit, Testis-specific)
- Prosbeta5R1 (Proteasome beta5 subunit-related 1)
- Rpt6R (Regulatory particle triple-A ATPase 6-related)
- Rpt1 (Regulatory particle triple-A ATPase 1)
- Prosbeta4R2 (Proteasome beta4 subunit-related 2)
- Rpt3R (Regulatory particle triple-A ATPase 3-related)
- Prosalpha5 (Proteasome alpha5 subunit)
- Rpn12 (Regulatory particle non-ATPase 12)
- Rpn9 (Regulatory particle non-ATPase 9)
- Prosbeta2 (Proteasome beta2 subunit)
- Prosbeta1 (Proteasome beta1 subunit)
- Prosbeta5R2 (Proteasome beta5 subunit-related 2)
- Rpn13 (Regulatory particle non-ATPase 13)
- Uch-L5R (Uch-L5-related)
- Prosalpha7 (Proteasome alpha7 subunit)
- Rpt6 (Regulatory particle triple-A ATPase 6)
- Uch-L5 (Ubiquitin carboxy-terminal hydrolase L5)
- Rpn6 (Regulatory particle non-ATPase 6)
- Rpn12R (Regulatory particle non-ATPase 12-related)
- Prosbeta5 (Proteasome beta5 subunit)
- Prosbeta4R1 (Proteasome beta4 subunit-related 1)
- Rpt3 (Regulatory particle triple-A ATPase 3)

Gene group: Proteasome groups (PSM-G)
Identifier: FBgg0001844
Child terms with annotated genes: Proteasome subunits (PSM) (50); Proteasome 26s complex variants (PSM-V) (50)
